negative regulation of Wnt signaling pathway
Canis lupus familiaris, Gene Ontology annotations

Any process that stops, prevents, or reduces the frequency, rate or extent of the Wnt signaling pathway.

Identifier: GO:0030178
Synonyms: down regulation of frizzled signaling pathway; down regulation of Wnt receptor signaling pathway; down-regulation of frizzled signaling pathway; down-regulation of Wnt receptor signaling pathway; downregulation of frizzled signaling pathway; downregulation of Wnt receptor signaling pathway
Parent terms: is a negative regulation of signal transduction; is a regulation of Wnt signaling pathway
Regulates: negatively regulates Wnt signaling pathway
Child terms with annotated genes: negative regulation of Wnt signaling pathway involved in heart development (1); Wnt receptor catabolic process (2); negative regulation of canonical Wnt signaling pathway (92); negative regulation of non-canonical Wnt signaling pathway (4)
Aspect: biological process
Evidence codes: IBA biological aspect of ancestor; IEA electronic annotation

Genes annotated directly (2):
- NKD2 (NKD inhibitor of WNT signaling pathway 2): involved in, IEA; IBA
- TRABD2B (TraB domain containing 2B): involved in, IEA; IBA

Genes annotated directly: involved in, IEA (33):
DKK4 SFRP1 LZTS2 DACT3 HIC1 NKD1 SOX30 RNF43 TSC2 TRABD2A SFRP2 AXIN2 LZIC NLK NXN DACT1 APCDD1 APC DKK3 LOC479600 SOX17 TLE1 DKK2 NFATC4 APC2
AXIN1 APCDD1L TAX1BP3 NOTUM DKK1 ZNRF3 FRZB CHD8

Genes annotated directly: involved in, IBA; IEA (7):
- SHISA2 (shisa family member 2)
- SOST (sclerostin)
- GRB10 (growth factor receptor bound protein 10)
- A0A8I3MC85
- CBY1 (chibby 1, beta catenin antagonist)
- C12orf43
- LOC102152602 (uncharacterized LOC102152602)

Further genes annotated to more specific terms (71):
TPBG, KREMEN1, PTPRU, RNF213, PRICKLE1, CTNNB1, ALPK2, TLE7, LATS1, STK4, GREM1, LIMD1, MESP1, TMEM131L, FRMD8, WWTR1, UBAC2, DAB2IP, CDON, CYLD, SOX9, TMEM278, EGR1, SFRP4, RUVBL2,
TCF7L2, TLE2, STK3, BICC1, FZD6, A0A8I3NCT1, WNT5A, HDAC1, CCDC88C, GLI3, PFDN5, SFRP5, PRKN, LATS2, NHERF1, GSK3A, MAD2L2, LRP4, STK11, TMEM88, DAB2, TLE5, WNT11, SOX10, DDIT3,
DRAXIN, TLE3, NPHP3, LMBR1L, CAV1, MCC, INVS, PTPRO, NOG, FERMT1, APOE, NPHP4, AMFR, DKKL1, TLE4, GSK3B, TMEM170B, SNAI2, PPP2CA, OTUD5, SDHAF2
